MP_ABNORMAL_RENAL_REABSORPTION
Mus musculus, MSigDB 2026.2.Mm, Mammalian Phenotype Ontology

any anomaly in the two-step process beginning with the active or passive extraction of substances (such as water, glucose, oligopeptides, amino acids, sodium (Na+) and other ions) from the renal tubule fluid into the renal interstitium, and the subsequent transport of these substances out of the renal interstitium back into the bloodstream; reabsorption begins in the proximal convoluted tubules and continues in the loop of Henle, distal convoluted tubules, and collecting tubules

Exact source: MP:0010107

Members (34):
Slc4a4, Whamm, Cldn16, Cyp4a10, Slc12a1, Nphs1, Slc22a12, Nos1, Slc5a1, Cav1, Akr1b1, Cldn4, Slc6a18, Clcn5, Hnf1a, Lrrc55, Slc9a3, Slc5a10, Slc5a2, Adcy6, Nr3c2, Slc2a9, Fgf23, Nppa, Kcnk1,
Cldn2, Phex, Slc4a9, Slc15a2, Trpv5, Slc22a5, Kirrel1, Slc13a1, Kcnma1
